PMC6584754-Table 3.XLS-up Patient Vs Control-GeneSymbol
Homo sapiens, Enrichr library Rummagene signatures

Study: PMC6584754
Set type: gene sets mined from supplementary tables of open-access papers
Resource: https://rummagene.com/

Labelled up (377):
H4C12, PPM1B, ICE2, ZCCHC7, SETD2, FBXW4, GRIP1, ABCD3, SP140L, SLC25A26, NSUN2, RICTOR, HMG20A, PRELID2, RAD23B, CCDC126, SLC25A16, NDRG3, HSDL2, RPEL1, ATPAF1, GARNL3, H4C8, CSRNP2, PDS5B,
KRABD5, SGMS1, ZNF292, PSMD5, FBXO9, EGLN3, LRRC37B, ARHGAP32, MIB1, STXBP4, ACTR10, TMEM65, HERC4, ENGASE, SOX13, VWA8, LRRC37A, COP1, GON4L, UBE3D, PDE8A, NSD2, SLC16A10, AP4S1, CTBP2,
REPS1, GAS2, FAM114A2, H4C5, BANP, TANK, ABL2, CDYL, UBE3A, SCAF8, NCOA2, PPP4R1, CCZ1, CUX1, SLF2, LRRC37A3, ROR1, EXOSC1, GPHRB, ABHD17B, XRN2, HMGCS1, LPAR3, SMARCC1, BRAP,
FNTA, HAUS1, LRBA, SENP1, UBE2D2, PCMT1, YY1AP1, PEX3, STX17, NPAT, PSMB1, ZNF521, H4C15, CCDC169, CCZ1B, IMMP1L, SDHC, MRPS35, OMA1, EMC2, GTF2IRD2, ATG5, SIPA1L1, MARK4, YAF2,
ELP3, BARD1, ZFPM2, SMARCA2, ILKAP, SESTD1, GTPBP10, SP100, XPO1, MINDY3, LEPROTL1, MCU, CORO1C, FCHO2, MTX2, TMEM245, PSME3IP1, NCOA1, PPIL2, PHIP, MCM2, TTC28, FRYL, NALCN, HIPK3,
ATP8B1, H4C14, MICU1, HP1BP3, SPATA6, AEBP2, UXS1, ST3GAL6, DLG1, ACER3, PRKCE, WDR7, VXN, VPS35L, DNAJC6, ORC4, DCAF6, UBR5, MIX23, PIP4K2A, ARHGAP10, FKBP1A, SRBD1, ARID2, DGKE,
MTRF1, ARID1B, SIRT5, DOP1B, PTK2, CRLS1, NRIP1, UBA2, NBAS, ACVR2A, HOMER1, C2CD5, FIP1L1, WDR59, GRAMD4, ZEB1, ATP23, GCLM, ZNF277, POLI, HIKESHI, FAM135A, ARHGEF12, LRCH3, PIAS2,
CRLF3, RRAS2, ERBIN, TFDP2, PTPN4, KLHL8, RHEB, SETD3, DEPDC5, SP140, MYOCD, PHLPP2, FGGY, BRAF, RRM2B, ST6GALNAC3, IFT46, CTPS2, H4C4, CDK19, ALDH1A2, H4C3, CARNMT1, ATP6V0A1, TMCC1,
MTCH2, SUMF1, UBXN7, SEPTIN10, PIK3CA, TMEM161B, ATG4C, SWT1, TSEN2, FOXP1, NOL10, CLK1, GPHRA, PSEN1, TRAPPC8, MBTD1, WDR20, GABPB1, HAGH, CDC14C, WNK1, TTC19, STK39, XPO4, UBR1,
PPA2, SCLT1, UBAP2, ATE1, ATP9A, FBXL17, MEMO1, SOS2, RAPGEF5, TASP1, TMEM131L, GPR137B, MAP3K5, PTPRA, PHF8, FAM120B, USP25, GOLGA4, HUNK, H4C9, CRIM1, STAMBPL1, NOPCHAP1, SAMD4A, ST8SIA6,
OAT, UGGT1, PHF20, SLC45A4, RAB3IP, ZNF236, STX6, H4C11, FOCAD, LMO7, SLC4A1AP, ABHD2, MRPL47, RERE, PLEKHH2, CD109, SLTM, EED, PAPSS1, ATP7A, CDC14B, EPB41L5, TFCP2, ANKRD13C, MBOAT2,
MTCL1, LCOR, PITPNB, SSH2, PPP1R13B, MAP3K1, KIF3B, FAM216A, CCDC180, CRPPA, RBM33, GAPVD1, VMP1, VIRMA, TCEA3, AKT3, DAP3, NFAT5, ANKAR, PDE7B, SUZ12, H4C13, SHQ1, ARHGAP26, TDRD3,
H4C6, PRDM2, ZNF880, ZDBF2, CAMLG, URI1, FANCL, CD226, UCHL3, ZCCHC4, RSF1, PPIL6, PAFAH1B2, DYRK1A, GPATCH2, N4BP2L2, MED13L, ZNF268, NUP42, PRKG1, PAN3, CATSPERT, GTF2IRD2B, WDR41, ESYT2,
FUNDC1, ZDHHC20, TTC13, LRCH2, PCNX1, UBE2F, COG2, L3MBTL4, PTP4A2, DDI2, MIGA1, ITCH, FARP2, TYW1B, RANBP2, MAP2K4, TTBK2, H4C2, HPS4, TMEM116, ACAP2, H4C1, VASH1, FKBP1C, ZNF484,
H4C16, RASGRP1, TRAPPC6B, TADA2A, LRRC37A2, TSLIG1, ACTR6, USP49, MAP2K5, TMEM181, SRRM1, TYW1, MKLN1, RHOT1, HAT1, ACTN4, FAM169A, PLPBP, MFSD8, SNX14, SFMBT2, SLC35D2, RPE, ATP9B, LATS1,
CNOT1, PDK1
